Organism: Homo sapiens
Source: Gene Ontology annotations
Aspect: biological process
Evidence codes: IC inferred by curator; IDA direct assay; IEA electronic annotation; ISS sequence or structural similarity; TAS traceable author statement

Genes annotated directly (12):
- CXCL10 (C-X-C motif chemokine ligand 10): involved in, IEA
- MDK (midkine): involved in, ISS; IEA
- ADAM17 (ADAM metallopeptidase domain 17): involved in, IC PMID:16034137
- F7 (coagulation factor VII): involved in, IDA PMID:17991872
- XCL1 (X-C motif chemokine ligand 1): involved in, ISS
- IL6 (interleukin 6): involved in, TAS PMID:16034137
- IL6R (interleukin 6 receptor): involved in, TAS PMID:15100312; TAS PMID:16034137
- EDN2 (endothelin 2): involved in, IDA PMID:9696419
- ZNF580 (zinc finger protein 580): involved in, IDA PMID:21830064
- F2RL1 (F2R like trypsin receptor 1): involved in, IDA PMID:17991872
- PTN (pleiotrophin): involved in, ISS; IEA
- EDN3 (endothelin 3): involved in, IDA PMID:9696419

Further genes annotated to more specific terms (80):
- ADAM10 (ADAM metallopeptidase domain 10)
- AIF1 (allograft inflammatory factor 1)
- AKIRIN1 (akirin 1)
- ANO6 (anoctamin 6)
- APP (amyloid beta precursor protein)
- C1QBP (complement C1q binding protein)
- C3AR1 (complement C3a receptor 1)
- C5AR1 (complement C5a receptor 1)
- CALR (calreticulin)
- CAMK1D (calcium/calmodulin dependent protein kinase ID)
- CCL1 (C-C motif chemokine ligand 1)
- CCL19 (C-C motif chemokine ligand 19)
- CCL2 (C-C motif chemokine ligand 2)
- CCL21 (C-C motif chemokine ligand 21)
- CCL3 (C-C motif chemokine ligand 3)
- CCL4 (C-C motif chemokine ligand 4)
- CCL5 (C-C motif chemokine ligand 5)
- CCL7 (C-C motif chemokine ligand 7)
- CCR1 (C-C motif chemokine receptor 1)
- CCR2 (C-C motif chemokine receptor 2)
- CCR6 (C-C motif chemokine receptor 6)
- CCR7 (C-C motif chemokine receptor 7)
- CD74 (CD74 molecule)
- CMKLR1 (chemerin chemokine-like receptor 1)
- CREB3 (cAMP responsive element binding protein 3)
- CSF1 (colony stimulating factor 1)
- CSF1R (colony stimulating factor 1 receptor)
- CX3CR1 (C-X3-C motif chemokine receptor 1)
- CXCL12 (C-X-C motif chemokine ligand 12)
- CXCL13 (C-X-C motif chemokine ligand 13)
- CXCL17 (C-X-C motif chemokine ligand 17)
- CXCL8 (C-X-C motif chemokine ligand 8)
- DAPK2 (death associated protein kinase 2)
- DEFB124 (defensin beta 124)
- DEFB131A (defensin beta 131A)
- DNM1L (dynamin 1L)
- EDN1 (endothelin 1)
- FPR2 (formyl peptide receptor 2)
- GAS6 (growth arrest specific 6)
- HMGB1 (high mobility group box 1)
- IL12A (interleukin 12A)
- IL23A (interleukin 23 subunit alpha)
- IL34 (interleukin 34)
- LGALS9 (galectin 9)
- LGMN (legumain)
- MAPK1 (mitogen-activated protein kinase 1)
- MAPK3 (mitogen-activated protein kinase 3)
- MCU (mitochondrial calcium uniporter)
- MOSPD2 (motile sperm domain containing 2)
- MSTN (myostatin)
- MYO1F (myosin IF)
- NCKAP1L (NCK associated protein 1 like)
- NEDD9 (neural precursor cell expressed, developmentally down-regulated 9)
- OXSR1 (oxidative stress responsive kinase 1)
- PERP (p53 apoptosis effector related to PMP22)
- PGF (placental growth factor)
- PLA2G7 (phospholipase A2 group VII)
- PTK2 (protein tyrosine kinase 2)
- PTK2B (protein tyrosine kinase 2 beta)
- RAC1 (Rac family small GTPase 1)
- RAC2 (Rac family small GTPase 2)
- RARRES2 (retinoic acid receptor responder 2)
- RIPOR2 (RHO family interacting cell polarization regulator 2)
- S100A14 (S100 calcium binding protein A14)
- S100A7 (S100 calcium binding protein A7)
- SERPINE1 (serpin family E member 1)
- SPI1 (Spi-1 proto-oncogene)
- STK39 (serine/threonine kinase 39)
- SWAP70 (switching B cell complex subunit SWAP70)
- THBS1 (thrombospondin 1)
- THBS4 (thrombospondin 4)
- TIRAP (TIR domain containing adaptor protein)
- TNFSF18 (TNF superfamily member 18)
- TRPV4 (transient receptor potential cation channel subfamily V member 4)
- VEGFA (vascular endothelial growth factor A)
- VEGFB (vascular endothelial growth factor B)
- VEGFC (vascular endothelial growth factor C)
- VEGFD (vascular endothelial growth factor D)
- WNK1 (WNK lysine deficient protein kinase 1)
- WNT5A (Wnt family member 5A)

GO term: positive regulation of leukocyte chemotaxis
Any process that activates or increases the frequency, rate, or extent of leukocyte chemotaxis.
Identifier: GO:0002690
Synonyms: positive regulation of immune cell chemotaxis; positive regulation of leucocyte chemotaxis; up regulation of leukocyte chemotaxis; up-regulation of leukocyte chemotaxis; upregulation of leukocyte chemotaxis
Parent terms: is a positive regulation of leukocyte migration; is a regulation of leukocyte chemotaxis; is a positive regulation of chemotaxis
Regulates: positively regulates leukocyte chemotaxis
Child terms with annotated genes: positive regulation of macrophage chemotaxis (19); positive regulation of mast cell chemotaxis (6); positive regulation of granulocyte chemotaxis (27); positive regulation of monocyte chemotaxis (23); positive regulation of lymphocyte chemotaxis (17); positive regulation of dendritic cell chemotaxis (9)
